WAY-611724
Homo sapiens, Probes & Drugs

Targets (12):
- ALDH1A1 (aldehyde dehydrogenase 1 family member A1): biochemical pActivity 4.45
- HPGD (15-hydroxyprostaglandin dehydrogenase): biochemical pActivity 4.6
- KDM4E (lysine demethylase 4E): biochemical pActivity 4.45
- MAPT (microtubule associated protein tau): biochemical pActivity 5.75
- NFKB1 (nuclear factor kappa B subunit 1): biochemical pActivity 6.41
- NFKB2 (nuclear factor kappa B subunit 2): biochemical pActivity 6.41
- NPC1 (NPC intracellular cholesterol transporter 1): biochemical pActivity 6.4
- RAB9A (RAB9A, member RAS oncogene family): biochemical pActivity 6.5
- RELA (RELA proto-oncogene, NF-kB subunit): biochemical pActivity 6.41
- RORC (RAR related orphan receptor C): biochemical pActivity 5.45
- RXFP1 (relaxin family peptide receptor 1): biochemical pActivity 4.65
- SMN1 (survival of motor neuron 1, telomeric): biochemical pActivity 6.25
